Organism: Caenorhabditis elegans
Source: Alliance of Genome Resources curated wild-type expression

Genes expressed here (1):
- pag-3 (Zinc finger protein GFI1 homolog pag-3): (Nematoda Life Stage, immunohistochemistry) PMID:11923211; (Nematoda Life Stage, in situ reporter) PMID:9169852

Structure: P5.aaa
post-embryonic cell of pedigree P5.aaa
Identifier: WBbt:0007250
Parent terms: is a post-embryonic cell
